Organism: Homo sapiens
Source: Harmonizome dataset COMPARTMENTS Curated Protein Localization Evidence Scores
Set type: cellular component
Association: protein-cellular component associations by integrating evidence from manual literature curation
Measurement: association by literature curation

Genes (177):
NUP98, RBM15, DTL, NDC1, TRIM27, TMPO, EGFR, TBC1D20, WDFY3, NTRK1, SIGMAR1, AKAP6, SMAD1, SMAD3, TMEM97, TXLNG, NUP85, LTC4S, LMNB2, LMNB1, ATP1B4, ALOX5AP, CTDNEP1, PML, LRPPRC,
LBR, SIRT1, SENP2, LEMD3, LEMD2, TPR, PSEN1, PSEN2, ATP11B, PRICKLE1, NUP50, AQP1, WTAP, ADRA1A, ADRA1B, EPC1, PARP16, DDX19B, MYO6, NUP153, AHRR, MYOF, TMEM43, NUP42, COTL1,
DHCR7, EMD, MRPL19, CCND2, TOR1AIP2, BCL2, CNEP1R1, NUP107, SEPHS1, MRTFA, GCHFR, SUMO1, TMEM18, CDK4, NUP93, NUP35, DUX4L6, SCRN1, NUP205, ABL1, RANBP2, CBX3, ALOX5, ZNF224, NSMF,
SLC30A1, AK9, KAT8, SENP1, FZR1, GUCY2F, GUCY2D, SLC16A3, OSBPL3, OSBPL6, DMPK, DTX2, RB1CC1, DNAJC2, GHRHR, TSPO, TMEM38A, TMEM38B, RAE1, RECQL5, DISP3, KPNB1, TNKS, MED7, MATR3,
LPIN1, PAK1, FAM76B, MRPS14, AHCTF1, GCH1, SYNE1, SYNE2, SYNE4, CERS2, CUEDC2, AKIRIN1, MRPS23, RAP1GAP2, MRPS15, HSD17B1, WDR3, APEH, NSD2, NUP62, AEN, YBX1, PHF20, MAPKAPK3, KLK6,
PCM1, BRIP1, ZC3HC1, MRTO4, TOR1A, CDC14B, DGKH, BRAP, XPO1, DHRS4, RNF6, AAAS, CENPT, NDUFB4, TMC6, TMC8, CAPG, GTPBP4, RPS6KA2, ANXA4, RCC1, CEP70, PUM2, IPO5, CEP170,
SUN2, P2RX1, RETSAT, MACO1, ITPR3, P2RX3, P2RX7, P2RX5, P2RX2, P2RX4, P2RX6, EDNRB, ERN1, SUN1, DPY19L2, SYNE3, UNC50, REPIN1, MYORG, CMTM3, SNCA, CST3, OSBPL8, ITPR1, EDNRA,
TMEM201, NUCB2

Gene list: nuclear membrane
Either of the lipid bilayers that surround the nucleus and form the nuclear envelope; excludes the intermembrane space. (Gene Ontology, GO_0031965)
